Organism: Homo sapiens
Source: Gene Ontology annotations
Aspect: biological process
Evidence codes: ISS sequence or structural similarity

Genes annotated directly (1):
- RNF207 (ring finger protein 207): acts upstream of, ISS

Further genes annotated to more specific terms (2):
- NOS1 (nitric oxide synthase 1)
- NOS1AP (nitric oxide synthase 1 adaptor protein)

GO term: positive regulation of membrane repolarization during cardiac muscle cell action potential
Any process that activates or increases the frequency, rate or extent of membrane repolarization during cardiac muscle cell action potential.
Identifier: GO:1905033
Synonyms: up regulation of membrane repolarization during cardiac muscle cell action potential; up-regulation of membrane repolarization during cardiac muscle cell action potential; upregulation of membrane repolarization during cardiac muscle cell action potential
Parent terms: is a positive regulation of biological process; is a regulation of membrane repolarization during cardiac muscle cell action potential
Regulates: positively regulates membrane repolarization during cardiac muscle cell action potential
Child terms with annotated genes: positive regulation of membrane repolarization during ventricular cardiac muscle cell action potential (3)
